chloride transmembrane transport
Schizosaccharomyces pombe, Gene Ontology annotations

The process in which chloride is transported across a membrane.

Identifier: GO:1902476
Parent terms: is a chloride transport; is a monoatomic anion transmembrane transport
Aspect: biological process
Evidence codes: IBA biological aspect of ancestor; IEA electronic annotation; ISM sequence model; ISO sequence orthology

Genes annotated directly (5):
- SPOM_SPBC19C7.11 (ClC chloride channel): involved in, ISO; IBA
- SPOM_SPBC887.02 (ClC chloride channel): involved in, IBA; ISM
- sul1 (sulfate transporter): involved in, IBA
- sul2 (sulfate transporter): involved in, IBA
- vhc1 (vacuolar membrane cation-chloride cotransporter Vhc1): involved in, IEA
